# fusion of virus membrane with host plasma membrane

Organism: Gallus gallus
Source: Gene Ontology annotations
Aspect: biological process
Evidence codes: IEA electronic annotation

Fusion of a viral membrane with the host cell membrane during viral entry. Results in release of the virion contents into the cytoplasm.

Genes annotated directly (1):
- GAS6 (growth arrest specific 6): involved in, IEA

Identifier: GO:0019064
Synonyms: viral envelope fusion with host cell membrane; viral envelope fusion with host membrane; viral envelope fusion with host plasma membrane
Parent terms: is a membrane fusion involved in viral entry into host cell; is a membrane fusion
